Organism: Homo sapiens
Source: Orphanet rare diseases and associated genes

Associated genes (1):
- RSPO1 (R-spondin 1): disease-causing germline mutation(s), PMID:17041600

Disease: Palmoplantar keratoderma-XX sex reversal-predisposition to squamous cell carcinoma syndrome
Palmoplantar keratoderma-XX sex reversal-predisposition to squamous cell carcinoma syndrome is characterised by sex reversal in males with a 46, XX (SRY-negative) karyotype, palmoplantar hyperkeratosis and a predisposition to squamous cell carcinoma. To date, five cases (four of whom were brothers) have been described. The aetiology is unknown.
Identifier: ORPHA:85112
Parent terms: is a Syndrome with 46,XX difference of sex development; is a Autosomal recessive disease with diffuse palmoplantar keratoderma as a major feature; is a Syndrome with difference of sex development of gynecological interest
